# dorsal periolivary nucleus

Organism: Mus musculus
Source: Enrichr library Allen Brain Atlas
Set type: genes expressed above or below the brain average in a brain structure
Resource: http://www.brain-map.org/

Up-regulated or higher (301):
Itga3, Gpr75, Bicdl1, TPD52L3, Adra2b, Prss37, Ndufs6, Smurf1, Ppl, Spaca7, Or51i1, Aen, Dis3, Btf3l4, Hsf2bp, Styxl1, Odf4, Rnaseh2a, Slc18a3, Insc, Tgfb1i1, Hsd17b13, S100b, Mrap2, Wscd2,
Cyp24a1, Bpifb6, Dbx1, Gsta3, Atp8b1, Pglyrp2, C1ql4, Cox10, Col14a1, Gpr143, Adgrg7, Glra4, B3gnt7, Tafa4, Arrdc5, Ctdspl, Grin3b, Nxnl2, Tmem38b, Arhgap22, Slbp, Mto1, Nudt7, Cdk15, Adamtsl5,
Dynlt4, Eda2r, Dppa4, Wnt2b, Fes, Il1rl1, Xkr9, Mvk, Siah3, Zfp750, Fkbp11, Gstm3, Adamdec1, Serpini2, Mlana, HLA-A, Trex2, Slc45a3, Ocm, Lysmd1, Caskin2, Steap4, Myc, Dlgap5, Xirp2,
Stc1, Popdc3, DEFB116, Lrsam1, Prrg4, Fbxo2, Col13a1, Thumpd1, H1f3, Gsdme, Ubr1, Neurog1, Bhlha9, Tnfsf14, Letmd1, Erp27, Prap1, Lpp, Agmat, Ttll9, Higd1c, N4bp2, Rfk, Spsb2, Hsd17b2,
Gtf3c5, Pdcd11, Kctd15, Hunk, Topbp1, Tars1, Tbx6, Dpys, Adam19, Cnn1, Als2cl, Kcnk9, Cisd2, Casp14, G0s2, Wdr5b, Vipr2, Ttn, Stk31, Nr2c2ap, Gmnn, Nod1, Clpb, Slc11a2, Allc,
Itgb4, Coq7, Ms4a5, Prokr2, Vars1, Klhl15, Spr, Slc7a5, Accs, Lrba, Vac14, Lsm4, Lmo1, Tmem219, Map3k11, Tsc22d4, Mecom, Cmtm3, Lsm3, Ano4, Adam9, Rhog, Nfkbie, Zfp296, Sack1b,
Mfsd6l, Spdya, Mogs, Ywhaq, Ythdf2, P2rx3, Lgals1, Cr2, Cdv3, Hs3st1, Pram1, Gngt2, Tfb1m, Rab30, Zscan21, Slc33a1, Sp7, Icam4, Klhl24, Calcb, Syt15, Or11h6, Sarm1, Lrrc27, Rab8a,
Ptpru, Gcsh, Flnc, Btbd1, Wdr41, C19ORF81, Diaph3, Vwa1, Wee2, Emilin3, Oas1b, Tmem143, Clic6, Afm, Tmigd1, Spata16, Trim39, Mrpl39, Kat2b, OR4C45, Dhrs3, Itpripl1, Lcp1, Samd11, Tyms,
Alkbh4, Mtap, Cd48, Nubp1, Erich1, Tlcd2, Mrps35, Hoxb9, Isg15, Fam89b, Pigh, Slc9d1, Tob2, Cd209a, Colec10, Cdcp2, Itga1, Shroom1, Surf2, Sgca, Gpr180, Stat3, Arrdc3, Gphn, Surf6,
Abhd11, Ei24, Axin1, P2ry2, Or52b4, Asb9, Rinl, Pgr, Gfi1b, Selenbp1, Insl5, Nsun3, Cdc25c, Spaca3, Abcc12, Clec4a2, Grp, Atp2a3, Zcwpw2, Dbp, S100a1, Adora3, Tmem125, Flt1, Tatdn1,
Blmh, Shisal2b, Prmt3, Glb1l, Stk32a, Acbd3, Slc16a10, Plxna3, Muc6, Gja3, Tyw1, Rpa2, LOC390937, Dbh, Gcnt1, Ctxn2, Samd3, Gpaa1, Efna4, Hddc2, C11ORF53, Zfp1, Hmox1, Mrpl12, TAS2R60,
Mtrr, Ca1, Creb3l1, Spp1, Tmprss3, Irak3, Snx8, Plce1, Lmo2, Adgrg2, Spink5, Rwdd4a, Galr2, Hspb2, Eif6, Atp5pf, Slc2a5, Lgsn, Il36a, Gsdmd, Col9a1, Pappa, C10ORF76, Macrod1, Abcc2,
Lrat

Down-regulated or lower (300):
Acmsd, Adam18, Adam20, Adamts20, Adamtsl1, Adap2, Adsl, Agbl1, Ahctf1, Ajap1, Aknad1, Alpk3, Ankrd34a, Ankrd60, Aph1b, Arglu1, Awat1, Bbx, Brd2, Brdt, C11ORF63, C11ORF74, C11ORF91, C12ORF57, C16ORF96,
C17ORF98, C1ORF112, C1ORF95, C1qb, C1QTNF9B, C2ORF73, C6ORF15, C8ORF76, Casp7, Ccdc138, Ccdc90b, Cd3d, Cdon, Chchd4, Chrac1, Chrm5, Clcn1, Clp1, Cnpy1, Cntnap3, Colgalt1, Cpne2, Cpsf7, Cpxm2, Crmp1,
Csnk2a2, Cstf3, Cth, Ctla4, Ctsf, Ctsg, Cuzd1, Cyyr1, Daxx, Dbx2, Dclre1a, Dctn4, Ddx19a, Ddx31, Ddx6, Derl3, Deup1, Dlx6, Dnajb13, Dock7, Dph3, Dpy19l3, Drd1, Dzip3, Edn1,
Ednrb, Eif5a, Eps8l2, Ero1a, Ext2, Fam53c, Fap, Fbxl19, Fgf13, Fgf5, Fitm1, Foxf2, Frat2, Frmpd2, Fshr, Fxyd3, Gal3st3, Garin1b, Garnl3, Gbp5, Gcm2, Gins2, Gipr, Gk, Glce,
Gnat2, Gpa33, Gpr15, Gpr20, Gpr3, Gpr35, Gpr55, Grip1, Gtpbp1, H2ac15, Hacl2, Hdac10, Hif3a, Hps1, Hyou1, Ier3ip1, Ifit2, Ifrd2, Il1rapl2, Il20, Il5, Il5ra, INS, Irak4, Jag1,
Kat2a, Kcne5, Kcnf1, Kctd12, Kctd14, Kctd20, Kdm2a, Kdm6a, Kl, Klf6, Kmt5b, Kprp, Krt18, Krt6b, Krtap15-1, Krtcap3, L3mbtl3, Lama4, Lamb1, Lamp3, Large2, LOC102288414, Lrrtm2, Ltbp2, Lyplal1,
Map3k10, Map3k15, Map4k1, Marveld1, Mc3r, Mettl8, Mmd, Mov10, Mpped2, Mpzl3, Mthfd2l, Mtrf1l, Myh9, Myo15a, Myod1, Nalcn, Ncoa3, Neb, Nemp2, Nhlrc2, Nipal2, Nkain3, Npff, Nr2c2, Nrarp,
Nt5c2, Nt5dc3, Nt5m, Nudt6, Or4d6, Or51a7, Or51i2, Or6a2, Osgep, Osr2, P2ry1, Pate2, Pcdha7, Pcdhga3, Pcdhga7, Pck1, Pcmtd2, Pdx1, Pdzrn3, Pef1, Pf4, Pkp4, Plekhg6, Pnliprp2, Pnma2,
Ppp1r11, Pprc1, Prdm14, Prss57, Psme3ip1, Ptcra, Qpctl, Rarg, Rgs12, Ribc2, Ripor2, Rnf169, Rnf215, Rpp40, Rs1, Safb, Sap30bp, Sar1a, Satl1, Sele, Senp2, Septin12, Sergef, Serp2, Setdb1,
Setx, Sh2d7, Shox2, Slc1a3, Slc22a16, Slc25a38, Slc26a7, Slc5a12, Slc6a19, Slco2a1, SLCO6A1, Smad2, Smad9, Smurf2, Snai1, Snx15, Snx33, Socs2, Spam1, Spg21, Sphk2, Spmap2l, Spns3, Srek1, Srpx2,
Srsf1, Srsf11, Srsf6, Ss18, St6galnac5, Stag3, Strc, Sulf1, Sumo3, Sycp1, Syt1, Taf6, Tcfl5, Tcp11l2, Tcp11x2, Tex28, Themis, Tlcd3a, Tle6, Tmem52, Tmem67, Tram1l1, Trat1, Trpc7, Ttyh3,
Uba2, Uchl5, Ucma, Uggt2, Ugt2b5, Unc5c, Unc5d, Urm1, Usp34, UTP14C, Vhl, Wnt16, Xrra1, Zdhhc11, Zdhhc12, Zfp41, Zfp551, Zfp579, Zfp668, Zfp786, Zfp846, Zfp865, ZNF280B, ZNF616, ZNF7
